Ipomoea batatas: curated Gene Ontology annotations
Source: UniProt-GOA
Evidence codes: EXP inferred from experiment; IDA direct assay; IEP expression pattern; ISS sequence or structural similarity; TAS traceable author statement

chloroplast (cellular component, GO:0009507)
- SPA15 (Senescence-associated protein SPA15, chloroplastic): located in, IDA PMID:21940719

extracellular region (cellular component, GO:0005576)
- pod (Peroxidase 15): located in, ISS

peroxisomal matrix (cellular component, GO:0005782)
- P07145 (Catalase): located in, ISS

coumarin biosynthetic process (biological process, GO:0009805)
- F6H2-2-1 (Bi-functional coumaroyl CoA and feruloyl CoA ortho-hydroxylase F6H2-2-1): involved in, IDA PMID:22169019
- F6H2-1-1 (Bi-functional coumaroyl CoA and feruloyl CoA ortho-hydroxylase F6H2-1-1): involved in, IDA PMID:22169019
- F6H2-1-8 (Bi-functional coumaroyl CoA and feruloyl CoA ortho-hydroxylase F6H2-1-8): involved in, IDA PMID:22169019
- F6H1-2 (Feruloyl CoA ortho-hydroxylase F6H1-2): involved in, IDA PMID:22169019
- F6H1-3 (Feruloyl CoA ortho-hydroxylase F6H1-3): involved in, IDA PMID:22169019
- F6H1-1 (Feruloyl CoA ortho-hydroxylase F6H1-1): involved in, ISS

defense response to insect (biological process, GO:0002213)
- IPO (Ipomoelin): involved in, IDA

leaf senescence (biological process, GO:0010150)
- SPA15: involved in, TAS PMID:12650614

phenylpropanoid biosynthetic process (biological process, GO:0009699)
- F6H2-2-1: involved in, IDA PMID:22169019
- F6H2-1-1: involved in, IDA PMID:22169019
- F6H2-1-8: involved in, IDA PMID:22169019
- F6H1-2: involved in, IDA PMID:22169019
- F6H1-3: involved in, IDA PMID:22169019
- F6H1-1: involved in, ISS

positive regulation of stress-activated MAPK cascade (biological process, GO:0032874)
- IPO: involved in, IEP; involved in, IEP PMID:12746543; involved in, IEP PMID:17971062

protein homotetramerization (biological process, GO:0051289)
- IPO: involved in, IDA PMID:22808208

response to fungus (biological process, GO:0009620)
- F6H2-2-1: involved in, IEP PMID:22169019
- F6H2-1-1: involved in, IEP PMID:22169019
- F6H2-1-8: involved in, IEP PMID:22169019
- F6H1-2: involved in, IEP PMID:22169019
- F6H1-3: involved in, IEP PMID:22169019

response to molecule of fungal origin (biological process, GO:0002238)
- F6H2-2-1: involved in, IEP PMID:22169019
- F6H2-1-1: involved in, IEP PMID:22169019
- F6H2-1-8: involved in, IEP PMID:22169019
- F6H1-2: involved in, IEP PMID:22169019
- F6H1-3: involved in, IEP PMID:22169019

response to wounding (biological process, GO:0009611)
- IPO: involved in, IEP; involved in, IEP PMID:9249986; involved in, IEP PMID:12746543

2-oxoglutarate-dependent dioxygenase activity (molecular function, GO:0016706)
- F6H2-2-1: enables, IDA PMID:22169019
- F6H2-1-1: enables, IDA PMID:22169019
- F6H2-1-8: enables, IDA PMID:22169019
- F6H1-2: enables, IDA PMID:22169019
- F6H1-3: enables, IDA PMID:22169019
- F6H1-1: enables, ISS

4-coumaroyl 2'-hydroxylase activity (molecular function, GO:0102312)
- F6H2-2-1: enables, EXP PMID:22169019
- F6H2-1-1: enables, EXP PMID:22169019
- F6H2-1-8: enables, EXP PMID:22169019

carbohydrate binding (molecular function, GO:0030246)
- IPO: enables, IDA PMID:22808208

copper ion binding (molecular function, GO:0005507)
- co-1 (Polyphenol oxidase I, chloroplastic): enables, IDA PMID:9846879

heme binding (molecular function, GO:0020037)
- pod: enables, IDA PMID:17936696

lactoperoxidase activity (molecular function, GO:0140825)
- pod: enables, EXP PMID:17936696

peroxidase activity (molecular function, GO:0004601)
- pod: enables, IDA PMID:17936696

phenylalanine ammonia-lyase activity (molecular function, GO:0045548)
- Q42858 (Phenylalanine ammonia-lyase): enables, ISS
- PAL (Phenylalanine ammonia-lyase): enables, ISS
